# abolished protein localization to nucleus

Organism: Schizosaccharomyces pombe
Source: PomBase single-locus phenotype annotations

A cell phenotype in which the localization of a protein to the nucleus is abolished.

Genes whose perturbation gives this phenotype (2):
- cgs1 (cAMP-dependent protein kinase regulatory subunit Cgs1): cgs1delta (deletion, microscopy) PMID:20634885
- mid1 (anillin-related medial ring protein Mid1): mid1-delta-NLS* (amino_acid_mutation, Not assayed or wild type, microscopy) PMID:10930468

Further genes annotated to more specific terms (90):
- top2 (DNA topoisomerase II)
- smn1 (SMN complex subunit Smn1/Gem1)
- rpt3 (proteasome regulatory subunit Rpt3)
- rpt2 (proteasome regulatory particle base subunit RPT2)
- brc1 (BRCT domain protein Brc1)
- nup60 (nucleoporin Nup60)
- rad17 (RFC-like checkpoint protein Rad17)
- dsc4 (DSC E3 ubiquitin ligase complex subunit Dsc4)
- pim1 (RCC1 family Ran GEF)
- spo4 (serine/threonine protein kinase (DDK family) Spo4)
- sty1 (mitogen-activated protein kinase Sty1)
- rad24 (14-3-3 protein Rad24)
- sds22 (serine/threonine protein phosphatase PP1 regulatory subunit Sds22)
- klp5 (kinesin-8 family plus-end directed microtubule motor Klp5)
- lsk1 (P-TEFb-associated cyclin-dependent protein kinase Lsk1)
- pac1 (double-strand-specific ribonuclease Pac1)
- alp14 (microtubule polymerase alp14)
- bqt4 (integral nuclear inner membrane protein Bqt4)
- rrp6 (exosome 3'-5' exoribonuclease subunit Rrp6)
- cut8 (nuclear proteasome tethering factor Cut8)
- iss10 (protein Iss10)
- rec10 (meiotic recombination protein Rec10)
- lem2 (LEM domain nuclear inner membrane protein Heh1/Lem2)
- nro1 (protein Nro1)
- spd1 (ribonucleotide reductase (RNR) inhibitor)
- red1 (protein Red1)
- mts4 (proteasome regulatory particle base subunit RPN1)
- dsc1 (ubiquitin-protein ligase E3)
- mcm7 (DNA replication licensing factor Mcm7)
- cdc10 (DNA-binding transcription factor, MBF transcription factor complex subunit Cdc10)
- rps23 (40S ribosomal protein uS12)
- dsc3 (protein dsc3)
- cut15 (karyopherin alpha Cut15)
- hub1 (ubiquitin-like protein modifier Hub1)
- wis1 (mitogen-activated protein kinase kinase Wis1)
- klp9 (kinesin-6 family microtubule motor protein Klp9)
- nup132 (nucleoporin, WD repeat Nup132)
- sme2 (ncRNA)
- clp1 (Cdc14 family protein phosphatase Clp1)
- mcm4 (MCM DNA helicase complex subunit Mcm4)
- mcm2 (MCM DNA helicase complex subunit Mcm2)
- cdc13 (G2/M B-type cyclin Cdc13)
- cnp1 (centromere-specific histone H3 CENP-A)
- bir1 (survivin Bir1)
- srk1 (MAPK-activated protein kinase Srk1)
- lsd2 (histone demethylase SWIRM2)
- nht1 (Ino80 complex HMG box subunit Nht1)
- imp1 (importin alpha family nuclear import signal receptor adaptor Imp1)
- nup124 (nucleoporin Nup124)
- cds1 (replication checkpoint kinase cds1)
- atf1 (Atf-CREB family transcription factor Atf1)
- ssp1 (calcium/calmodulin-dependent (CaMKK) protein kinase Ssp1)
- hsk1 (Dbf4(Dfp1)-dependent protein kinase Hsk1)
- dsc2 (Dsc E3 ligase complex subunit Dsc2)
- rgf1 (RhoGEF family guanine nucleotide exchange factor Rgf1)
- cdc17 (ATP-dependent DNA replication ligase Cdc17)
- cbf11 (DNA-binding transcription factor, CBF1/Su(H)/LAG-1 family Cbf11)
- mei2 (RNA-binding protein Mei2)
- cut3 (condensin complex SMC subunit Smc4)
- pol1 (DNA-directed DNA polymerase alpha catalytic subunit POL1)
- tpx1 (thioredoxin peroxidase Tpx1)
- shk2 (PAK-like kinase Shk2)
- rap1 (telomere-binding protein Rap1)
- pnk1 (DNA kinase/phosphatase Pnk1)
- dcr1 (dicer)
- dsh1 (protein dsh1)
- ssp2 (AMP-activated serine/threonine-protein kinase catalytic subunit Ssp2)
- hus5 (small ubiquitin-like modifier-conjugating enzyme Hus5)
- cuf2 (Cu metalloregulatory transcription factor Cuf2)
- ubp12 (CSN-associated deubiquitinating enzyme Ubp12)
- sal3 (karyopherin/importin beta family nuclear import signal receptor Sal3)
- ubp2 (ubiquitin hydrolase Ubp2)
- cbf12 (DNA-binding transcription factor, CBF1/Su(H)/LAG-1 family Cbf12)
- rrp2 (DNA translocase/ SUMO-targeted ubiquitin ligase E3)
- plo1 (Polo kinase Plo1)
- rae1 (nucleoporin Rae1)
- rad3 (ATR checkpoint kinase Rad3)
- klp6 (kinesin-8 family plus-end directed microtubule motor Klp6)
- swi1 (replication fork protection complex subunit Swi1)
- ubp15 (ubiquitin hydrolase Ubp15)
- mcm6 (MCM DNA helicase complex subunit Mcm6)
- spo5 (meiotic RNA-binding protein 1)
- alp7 (kinetochore-associated protein Alp7)
- mat2-Pi (silenced P-specific polypeptide Pi)
- pap1 (DNA-binding transcription factor, oxidative stress-responsive Pap1/Caf3)
- moc3 (DNA-binding transcription factor Moc3)
- mad1 (mitotic spindle checkpoint protein Mad1)
- cyr1 (adenylate cyclase)
- rpn11 (proteasome regulatory particle lid subunit RPN11)
- dsk1 (SR protein-specific kinase Dsk1)

Identifier: FYPO:0003450
Synonyms: abolished protein localisation to nucleus; protein localization to nucleus abolished
Parent terms: is a abnormal protein localization to nucleus
Child terms with annotated genes: abolished protein localization to nucleus during vegetative growth (83); abolished protein localization to nucleus during meiotic anaphase II (3); abolished protein localization to nucleus during nitrogen starvation (2); abolished protein localization to nucleus during glucose starvation (1); abolished protein localization to nucleus during mating (1); abolished protein localization to mating partner nucleus in zygote (1); abolished protein localization to nucleus, with protein mislocalized to cytoplasm, during meiotic cell cycle (2)
